# outer CP in medial temporal-occipital cortex

Organism: Homo sapiens
Source: Harmonizome dataset Allen Brain Atlas Prenatal Human Brain Tissue Gene Expression Profiles
Set type: tissue
Association: gene-tissue associations by differential expression of gene across tissues
Measurement: gene expression by microarray

High expression (1636):
KPLCE, HDAC2, CAPN1, APLP1, GDI1, EIF4B, CFL1, PIGS, RPUSD4, TSSC4, PDAP1, DCTN2, ZYX, NEURL4, LIMD2, EIF4BP3, PPM1G, CUL7, TEF, RALY, FLJ32154, TLCD3B, LOC100294391, ZNF821, LOC402644,
LRRC45, TOP3A, CCT3, KCTD13, LOC407835, FAM89B, SCAMP5, AHCY, ERGIC3, EIF2B3, GHDC, DYNC1I2P1, TOP2B, TEC, ARRB1, THRB, PPP1R26, RBFA, P2RY11, PKN1, CTDNEP1, SURF2, KMT2B, GAK, PGD,
OR2AG2, SLC25A46, SEMA7A, C17orf100, GBA1LP, SUN2, CNPPD1, RTL10, C1orf216, AKR1A1, RTL1, NME1, C16orf90, TUBB4A, PAK5, ACD, POLL, FKBP1A, USP46, R3HDM4, HNRNPAB, VPS37D, PMS2P9, PRRC2A, ACTL10,
FER1L5, PNMA6A, CAB39, NAP1L4, PQBP1, LOC729313, PELO, HOXC12, ATIC, EGLN2, PPIA, FSCN2, KHDRBS2, LOC643997, VPS18, BTBD2, HEBP2, DAGLB, DYNC1I2, MAPK11, CARMIL2, TUBB, CRMP1, LOC131055, RNF166,
LOC645181, YWHAE, DDX5, KRT8P41, EIF4A1P4, UBE2QL1, CERS4, RAF1, LOC342541, ZNF581, SNX29, C1QBP, RTN2, CCND3, SPIRE2, THAP11, CBLB, LRFN4, PSMC5, LOC100130331, ALG9, MZF1, PAQR4, FXR2, KCTD21,
INO80E, OVCA2, FAM20C, RBCK1, ADAMTS10, IGFBP2, TKT, LINC01144, MAP2K2, RNASEH1, RBM19, ACCSL, KRTAP1-4, PDZD4, PCSK7, EEF1A2, HTR3B, TRAF4, H4C16, SPAG7, ZNF33B, ZNF221, POLR1E, RBMXL1, MMS19,
RMND5B, MAPK8IP2, LOC442517, FSD1L, RAC1, FEZ1, CCT6A, CD2BP2, DHRS13, LOC126170, NDUFS2, SARS1, TTLL10, MLF2, CCDC149, ENTPD6, RALGPS1, POLR3E, KHK, GAS6, DSTNP3, MRGBP, BLOC1S1, SF3B2, ST3GAL4,
EXOSC7, MARK3, GOLGA2P10, IGHMBP2, MIDEAS, PPP1R37, LOC400099, ADISSP, VMA22, PKM, TRIM15, INTS5, PTP4A1, PTCH2, ANKZF1, PSMD9, SLC22A14, CRNN, TCAP, C1GALT1C1, POTEKP, TUBGCP2, LINC00622, NIPSNAP1, FGFR4,
TOMM5, MACO1, APBB3, PLPPR2, MTMR3, GBF1, PRKAR1B, DIP2A, LRFN1, LETMD1, MAGEC1, MIOS, MMAA, LRRC2, MAP3K12, MEIS3, CACNB3, TCP1, JUP, HMG20A, ZNF277, YWHAEP5, ZPR1, NT5DC2, CLPTM1,
NOL7, ANKRD27, EIF3L, SC5D, EBP, TCP1P3, EIF4A1, ZMYND19, ZNF705A, SREBF2, MCOLN1, SLC4A1AP, MAP7D1, ARL10, MTFR1L, AXIN1, ST3GAL6, CDC16, LSG1, PPIAP31, RNASEK, CCAR2, NTAQ1, SSX2B, OXA1L,
STX3, MRTFA, COPS2, SEMA4C, ABCE1, SETDB1, CARMIL3, CACNA1S, SRSF6, CACNG1, RUNX1T1, GAL3ST2, BRD1, SUGP1, LOC389199, SMG8, GRTP1, ZNF792, MRPL45, ZNF711, LOC728327, PTCD1, HIKESHI, FABP7, ZFTRAF1,
RUSC1, CARS2, GORASP2, KLF17, KLHDC3, SUMO1, ACSS2, DIRAS1, CCDC28B, USF2, EMD, CGB2, NIPA2, LYPLA2P1, CC2D1B, NOP2, XRN2, DALRD3, FARSA, RHOU, LOC391334, SLC35B4, GPR137, ARF6, VPS16,
TOLLIP, DTX1, IGBP1, VTA1, TUFM, DDRGK1, BCL7A, MDH2, TOP1P1, SCP2, TKFC, SH2D4B, CDC123, ACBD6, COQ3, RBMX2, KLHL26, UBTF, RRP9, KCTD10, TRIM39, PTOV1, DVL3, GNPAT, OVCH2,
WFS1, NOA1, TRNAU1AP, USP5, WDR46, TMEM89, SYBU, RNF185, HSD17B12, ZNF304, PEX5, TOMM40L, B4GALT3, RAP1GAP2, ZNF668, CDPF1, SENP3, UBA1, ATP5F1A, CHSY3, NEU1, POLR2B, EIF2B4, SUMO1P1, PGLS,
LMTK3, MOCS3, RRP12, LETM1, UFD1, AGRN, IAH1, ADPRS, YIF1B, CDK5RAP1, LOC148413, THBS1, GRAMD1A, TAF8, ACTG1P4, MOSPD1, GAS7, AKR1C4, ITCH, RTN1, EPHX4, TRIM28, ABCF1, SLC6A15, TIGD7,
OIT3, USP19, CCT7, LGSN, LRRC3, CTRL, CLK1, ASB8, IQCJ, NELL2, GTF2E2, MCRIP1, ANAPC1, PDCD2L, EEF1A1P12, RIPPLY1, COL9A2, CYP21A2, PREB, PFKM, ZNF335, PRCC, LOC731157, KLC4, DPH2,
KLHL35, KCNH2, NCKIPSD, SLBP, APBA2, MRFAP1L1, DACT1, TOR1A, COPE, CD1A, MIIP, SMPDL3A, KBTBD4, GUSB, ADD2, ST3GAL2, TRARG1, UAP1, GALR3, HARS2, TOMM40, FAHD1, RASL11B, RNF5, UBE2G1,
HNRNPH1, GTF2IRD1, GLYR1, ITGB1BP1, ZP3, DEDD2, SEPTIN5, LTAP1, KATNBL1, TAX1BP3, DPYSL2, NDEL1, HSP90AB1, PCDHB7, CUEDC2, ATP5F1B, LRWD1, FDFT1, KIFC3, ZDHHC18, GBA2, ZNF263, ZFAND5, DTX3, SMARCA4,
WDR6, QARS, GTF3C5, ID2, AZU1, TSPO, FLJ23867, NPR2, ATF4, EHMT2, MEOX1, ATP5F1C, MARS2, SLC25A17, NAPA, SNRNP27, ACAT1, DBNL, EPHA3, MANEAL, AGAP3, PNPLA1, CR1, KCNK16, IGSF23,
SERPINE2, R3HCC1, LOC148709, SNAP47, ESRRA, NAB2, HAUS2, SDHA, RHOQP3, ZFP64, POLD2, FAM13A-AS1, BCL2, FUT5, PSMF1, RNF182, OCIAD2, CCNC, TRIR, FEZ2, BYSL, LINC00545, SAV1, EEF1G, PDCD10,
RNF34, ACTR1A, MED15, ARMCX6, TMEM95, RBM15B, COTL1, TRIAP1, LOC642661, CSN1S1, PEX16, GSTA4, PPP1R2B, GAFA3, EIF3E, UNC5A, UBE2V2, PSMD13, RNF103, DKKL1, ITGB6, SRP54, ZNF705D, EIF4EBP1, DHCR24,
CLDN25, NXNL2, CTU1, AP1S1, MARCKSL1, TEKT2, RAD23A, CRK, GBGT1, EXOC3, PPME1, RELA, ATG13, RNH1, EPHA6, VPS4A, PPP1R7, UBA3, CAPRIN1, TNRC6C, PLA2G2C, TFIP11, SPATA31D1, OR5K1, PAX7,
RNF24, NARS2, SSBP2, SLC25A1, PSMC1P9, WNK2, EIF2B2, RBM15, SDHAF1, STMN4, MIR1-1HG, RNPS1, PMVK, GNAI3, ZNF48, CHL1, ARMCX1, VMP1, POLR3F, CXCR3, PER1, SLC8A2, ZNF628, POTEM, MUS81,
EWSR1, PPP1R14B, COQ8B, PCDHB13, NGRN, TRAF6, PPP6R2, LINC00667, LOXL3, OR9Q2, ERVMER34-1, CNOT3, SIGIRR, CHRM1, RAB24, GET3, KIAA1586, LYPLA2, DOK5, STK25, REC8, SPTAN1, LOC388248, NUDC, MED21,
UBAC1, ARFGEF1, DSTN, RAET1K, XPNPEP1, CNOT10, SLC52A2, LOC393078, POR, GPR82, SNW1, FAAP100, MRPL21, FAM50A, SHISA5, MCUR1, FERMT2, OR52R1, IGSF8, MAP1S, INPP5E, PNMA2, FAM32A, MAGEF1, TOP6BL,
DOHH, SET, STRIP1, MUM1, B4GALT2, BANF1, WDR13, PICALM, MRM3, CCT6A2P, VLDLR, SH2D4A, RAB28, NADK, BCL9, PPIAP26, ZSCAN16, TOMM70, TUBBP6, TMEM183A, SVBP, ELOF1, SCAF4, CALCOCO1, RIMBP2,
TADA1, ABCF2, IPMK, PPA1, ANKRD13B, GIPC1, DHCR7, SHF, BOD1L2, TSPAN13, SEMA3F, LDOC1, CTC1, PAM16, NFRKB, DCAF1, SPATS2, TAGLN3, EIF3LP3, RFPL1, SURF1, SLC16A7, PANK1, OR10W1, APC2,
TRAPPC1, NSMCE3, ZNF428, KARS1, CFDP1, OR5M3, MOCS2, FBXO22, NDUFAF2, MATN1, ELK1, EIF4A2, FN3K, ZNF622, GADD45GIP1, RUVBL1, G6PD, TRIM16L, ADNP, ZNF18, SMYD5, BLVRA, C9orf78, TRIM65, EXD2,
STK11, PTGES, DHX9, GP6, NELFA, GNB1L, GNE, FARS2, TINF2, KDM2B, SEPHS2, CAMSAP3, TLE5, BLOC1S4, KLHL8, AGO1, PTPRK, DBN1, TRIM27, TIGAR, TRMT61B, BCL7B, TRAPPC3, ACSM6, SAMD4B,
LTV1, POLR1A, FSCN1, TRAPPC9, PAK4, GPRIN1, TMEM50A, GET1, CHRNA9, MVD, SLC2A14, HTR3D, LOC100129034, PSMC2, DLL3, ST6GALNAC4, RAD9A, ABCB9, RBM10, PFKL, FAM167B, CORO7, ZC3H15, MTHFD2, DCAF11,
AP1M1, NRSN2, STC1, POTEI, ZNF302, CRIPAK, UBQLN4, IFT80, RSL24D1, XAB2, MMEL1, ARFGAP3, CTTNBP2NL, LDHB, LRRC24, TIGD5, ZBTB45, MSANTD3, ICE1, TNS4, TRMT2B, CSGALNACT2, FAM220A, WASHC3, KCNAB3,
GPR21, LOC100418883, LOC100129478, MRPL38, ARHGAP1, NKPD1, NOPCHAP1, YIPF4, UBN1, PITX1, PWP1, SDF2, CHMP7, WDR33, NLE1, PES1, TP53TG5, FASTKD4, PLEKHG2, MAGEE2, FHL3, LOC100133920, F2, HSF1, WDR47,
GTPBP2, MEN1, EIF4A1P6, TRAFD1, SAXO1, NUP160, LIMS2, PCGF1, CRIP2, PAF1, DRAP1, SPTBN2, TIMM22, OR52N2, TMEM60, ANAPC7, HTRA2, PCMT1, ST8SIA2, STX18, VARS1, LOC642943, TSR3, TBC1D8, SLFNL1,
ZGPAT, HEXIM2, TOMM20, COL11A2, KAT5, CREB3, GORAB, FBXL6, PLPPR5, OR13J1, TRAPPC14, MCPH1, TMOD3, FAM110A, RASIP1, GTF2B, CNNM1, ZNF197, ACTG1, LOC729317, ALKBH5, KIF21B, MTMR6, FUT4, WHR1,
NNT, MED25, KYAT1, KLHL20, SUPT5H, TPM3P9, AP2M1, ASCC2, ALDH3B2, PHF1, TEX35, GPR85, PIGO, SLC27A4, REP15, CDC5L, ALOX12B, PSPC1, FAAH, LINC00324, CYB5B, RAB3C, PSMA3, CEL, PUM3,
TMEM81, PPP2R1A, RXRB, HECTD3, LOC391722, PUF60, TSPAN14, YARS1, DBR1, EIF4H, AFG3L2, MYADML2, SH3BP2, MGAT2, ACTR3, POLRMT, VPS33B, TAF5L, JMJD7, DOT1L, TMEM259, CYTH2, SAE1, KLF7, OR7A17,
RASA4CP, KCNA3, SAP30BP, MIR600HG, PNPLA7, ADCY3, SRR, THUMPD3, DMAC1, DHH, E4F1, OR51F1, OR1S2, GATB, ASB13, BRD7, TMEM240, ASAH1, NLRP2, CPSF6, RAB3A, VPS28, ODC1, SPANXA1, ADRM1,
SLFN13, ANKRD34A, TUBAP2, ERCC3, MBOAT7, FAM171A2, PPP1R15A, WRAP53, TMED3, ARPC4, NHEJ1, CYBC1, HSPA4, TWF2, SLC35B2, GLRA2, CBX4, SUFU, PISD, POLB, DEDD, KBTBD7, LOC644563, SBK1, ST13,
PTPN23, FMNL1, PNPLA5, ZBTB17, EIF3C, RETREG3, HNRNPA2B1, RSL24D1P11, GNAI1, PRG3, ROGDI, KCNK9, EIF2S3, ZNF768, FAM209B, EEF2, DOCK9, SAXO5, EFNB2, CLK2, MON1A, GPI, PPFIA2, MRPL43, PSMB7,
EPB41L3, TSC2, ILF3, AKT3, RSU1, EHD1, CS, TADA2B, TLE3, SAMTOR, UNC119, ZNF548, TAF1C, MLXIP, MICAL1, PTPN9, ZNF2, FAM114A2, TBL3, HMGN4, DBNDD1, SCYL1, SCNN1B, SNX32, CCT2,
G2E3, GID4, CCNQ, IFT52, SGSM3, ARMC6, TIGD3, PTGES3, ANXA9, NELFB, COMMD7, EPB41L4A-AS2, UBE2Q2, MARS1, CDK16, GMPPA, GPS1, TDRKH, AMIGO2, MC5R, DDX49, UTP18, LY6G6E, PRMT2, ABCC1,
NUDT10, DOLK, TAFA1, LOC171391, CLN6, KRTAP4-4, OR10AD1, NLN, CIC, MOSMO, BZW2, TYRO3, EID2, LOC729652, DYM, FLAD1, ZNF446, PCDH8, TRMT1, SOX12, PTDSS1, PCDHB14, NCOA6, KICS2, RNF123,
CACTIN, RAB4B, KLHL32, CATIP, ACTBL2, TALDO1, GTPBP4, IMPG2, ZNF32, ACTB, PTGES2, SCGB2B2, DDX19B, NOL11, VPS72, RUVBL2, ZFP37, SLCO1B7, OR7G3, TMED1, MTRES1, IER3, YIPF2, MKRN1, INGX,
FKBPL, ADORA1, GABPB1-IT1, MRPS30, SYTL3, TXNL1, AP4M1, CDR2L, DMPK, RBM34, MCFD2, TRAP1, GSS, AIFM1, CPSF1, ASB10, RBM48, GART, GLOD4, IDH1, GTF2F1, NUP88, RBM6, RAB33A, DNTTIP2,
IST1, MRPL10, DNAAF9, PPP1R21, ABCC3, VPS26B, METAP1, GALE, POLE4, METTL13, PDXP, PPRC1, MACROD1, PSMA2, MS4A12, TAS2R40, SHTN1, PANX3, LOC100132977, CSKMT, ZDHHC13, PTGR2, LLGL2, KCNK4, OR51G1,
CD2, LRSAM1, VIPAS39, ALKBH3, RP1L1, NCAM1-AS1, ZNF229, LINC03040, EML1, RALGDS, TTLL1, PLPPR3, STXBP5, SLC5A4, SLC29A4P1, ZNF333, SNAPC5, FLVCR1, GFOD2, RPL6, PNPLA2, ACTL6B, PAK1, HNRNPL, HERC1,
DDX56, COMMD8, FARP2, CTSE, SNX7, FCRL2, NSDHL, IDH3B, ZNF524, R3HDM1, MRPL44, HEATR5B, BCS1L, AIRIM, UBL4A, TRIM17, TCERG1, SELENON, ARHGAP32, HECTD1, RHOV, EXOSC4, EIF2B5, TRA2A, EMID1,
SLC35H1, MGC2889, KCNK2, TDP2, CASTOR3P, POMP, TOPBP1, UTP6, MTMR7, ATP5MJ, VMA12, ATAD3B, KMT5B, BAG6, LOC100129321, WDR74, CA5BP1, LOC100288893, VEZT, MRPL3, PRDM7, CYTH1, HEXD, KLF16, GRINA,
SRP19, SKIC2, NUDT4, CXXC1, RAB1A, SLC45A3, CLIP2, CBARP, ZBTB18, MAPK7, MAGEA5P, TAF11, PWP2, ZNF510, IER5, XPO5, PCYOX1, NHSL1, ANKRD20A7P, HARS1, JMJD1C, RAMP2, MGAT4B, ECH1, PSMD14,
MAST1, MICU1, RABGGTA, PPP1R3F, RAPGEF1, MED16, GAMT, DCTN6, SNX4, LOC400750, SDHAP1, SLAIN2, SEC61G, RDH11, RAD54L2, TP53RK, PFAS, FHIP1B, CNKSR2, STAU1, BUD31, NCOA1, CCDC24, IPO5, LPAR2,
CENPBD1P, AHNAK2, ZNF786, NKAIN1, PRKN, CCDC107, SARAF, POGLUT3, MRPL15, CUL9, RIC8A, RLIM, IDI2, GPAT4, OTUB1, BLTP2, DPH5, TXNDC9, MTFP1, IMPDH2, ADCK2, TMED2, SMAP2, TSNARE1, FURIN,
SNRPA1, MAN1B1, VDAC3, ZNF883, TMEM186, INO80B, RABEPK, ANKRD34B, KCNH1, KRT35, DNAJA2, STK31, HUS1B, PPP1R18, APBB1, NARS1, SUMO2, TIMM44, SPCS1, HOXD8, KLHL25, SQLE, MTMR9LP, BASP1-AS1, LINC00588,
CEACAM19, SEMA3A, CT55, OR8D2, CLASP1, RAB40B, ASB18, APH1A, SLC33A2, GOLGA7, NEFM, TUBA1A, CLTA, PCIF1, LYRM1, ING2, RBX1, MAGED2, RNF113A, CAD, DNAJC7, DDX21, PUS7, SAMD14, CAPN5,
ZNF181, NT5M, MMADHC, LOC643923, PBDC1, PFKFB1, ARPC5, PICK1, STRADA, PAK2, CSRNP2, TRPC4AP, NDUFA10, LENG9, NCOA4, POP1, GPSM1, LOC646976, CCNG1, MUC5AC, HEATR1, PODXL2, XTBD1, DRG1, SNUPN,
MUL1, ATP6V1E1, APEX1, AP5Z1, POLR3C, REX1BD, TMEM25, SLC75A1, BAAT, BSPH1, REXO4, ADCYAP1, PPP2R2A, NDUFV1, SETD1B, OR6C76, POLR1D, PLK3, CTDP1, SIRT5, CCL22, RAP2B, CLK2P1, DCAF4, SBNO1,
B3GAT3, CHFR, WDR53, LTA, DNAJC2, AKTIP, RBM42, PHLDB1, RTL8A, SUGP2, ADPRM, KCNV1, BCAT1, NPM3, ME2, NARF, NDUFS5P7, FHL1, CLDN15, CCZ1, PRPF6, MYL12B, FAM50B, GMPR2, F11R,
TIMM17B, LINC00294, WDR4, PLAGL2, TGIF2LX, CARM1, ALKBH2, KLF10, GH2, H1-10, CAPNS2, GON4L, CAMK4, NOB1, PLA2G6, SULT4A1, MIF, MPHOSPH10, LINC00652, ZNF836, MAPRE2, RHOT1, CUL1, SLC66A1, GPAA1,
CCDC196, GPRASP3, ANKH, LOC649305, SPG21, ACLY, LONRF2, ZNHIT2, JMJD4, MRPL16, FRMD3, HNRNPH2, GRID1, MMP9, C18ORF21, RBMXL3, SARS2, LOC647030, TTC4, GMDS, EPRS1, PSMD3, EML6, STIP1, RAP1GDS1,
NFIL3, KIAA0753, NGDN, KCTD11, CIART, LDHAL6A, TRAPPC4, LOC100130093, MRFAP1, HPS6, ZNF146, TMTC1, MAST2, LZTR1, ADCY6, SON, MSL3B, TOMM34, OR4X2, GMPPB, CERCAM, DCTN3, CDK9, SLC25A11, LSM4,
NSUN2, GMIP, UQCRQ, SEC13, FAM110B, ZBTB5, GPC2, PCDHB10, SMPD1, SAT2, INHBA, ZNF835, SLC49A3, SDHB, KIRREL1, UCHL3, MB21D2, PCBP4, ASNSD1, FARSB, NUCB1, AP2S1, MED22, CHST15, LGALS9B,
HIF1A, ACOT11, ZNF282, SKP1, COXFA4L2, SLC35C1, CYP1A1, CKB, TMEM140, TBC1D4, PSD, LOC388955, ALG10B, MIP, ZNF462, ELP1, CHST11, SMAD2, RAP2A, PLCL2, RNF19B, MYO1D, BPNT2, RSF1, CIAO3,
U2AF1, PLXNA4, DENND4B, WDR11, TBC1D17, NLGN2, DPY19L3, FOXO3, NECAP1, MTCL3, PCDHB11, SDHAF2, B4GALNT4, DCTN1, TNPO3, MAP4K1, SLC35G4, OR10H1, DDB1, GRB2, RSKR, ZRANB1, LSS, SSX2IP, STX5,
LHX2, METTL3, MED27, NFATC2IP, OPN1LW, GNL3, B4GALNT1, FOXG1, NPFFR1, BCR, LOC389834, EXOG, ARHGDIA, CTTN, CMPK2, PKDCC, GNL2, OSTN, HMGCS1, MDS2, TMEM115, TMEM161A, ZBTB48, MTOR, SFXN3,
ARMS2, COPB1, OR8B2, SYCN, ZMYM3, UXS1, LRRC61, SYP, LOC344967, SSRP1, THAP9, NUDCD3, PAIP1, GRIK5, METTL26, NPM1P39, ALPL, TRIB3, POP5, TTF1, SRSF2, PADI6, ZFP69B, DPM2, H2BW4P,
C1orf50, ATP13A1, NAF1, C11orf40, ANKMY2, TRAPPC6B, TRAPPC8, EIF3D, GAL3ST3, ZNF70, MAGEA9, RSL1D1, KIF7, SLC22A20P, DVL1, KRTAP10-5, TNRC18, SNX11, EDC3, COPZ1, SPSB3, AMBRA1, ZNF583, PRKAG1, FCN3,
DLGAP1, OR1A2, NRDE2, FRK, XRCC6P5, MAPK6, BACC1, DPF1, CDNF, FRAT2, TBC1D25
